Factor: ZNF446 (zinc finger protein 446)
Species: Homo sapiens
Database: ChIP-Atlas target genes
Method: ChIP-seq peaks within 1 kb of the transcription start site, averaged over public experiments; at most 1,000 genes are listed

Genes ranked by mean peak score (1000):
NPAS4, XKR7, IQSEC3, HTR5A, CELSR3, RAB37, CPLX2, GLRA1, BARHL1, MTRNR2L2, INSM2, L1CAM, SCRT1, CHGB, EPHA10, RANBP3, MTRNR2L8, LHFPL5, NTSR2, SNAP25, SLC35E2A, HES3, ENOSF1, SLC35E2B, KCNK12,
MAPK8IP2, H4C12, SCRT2, CHRNB2, PTPRS, PCNA, HPCA, EXD1, CHP1, VGF, DNAJC6, ZSCAN30, GDAP1L1, CCDC92B, KDM3A, MMP24, OGDHL, CDIP1, BPIFB2, HMGA1, GCFC2, PTPRN, SCGN, UNC80, HEMK2,
STMN3, ANK1, KLF11, SLC7A6OS, PRMT7, SST, SRRM3, HDAC2, CHRM4, NPPB, SLC12A5, MARCHF4, EPM2A, SLC39A3, RNF130, ABCC6, SVOP, CMTR2, SP5, TENT4A, VRK2, LEMD3, GRM1, DTD2, PTP4A2,
ODC1, KATNA1, SPOP, PMS2, AKAIN1, AIMP2, E2F6, ZFYVE27, RABGGTA, USP14, CYB5R4, GTF3A, SEZ6, RFC1, HECTD1, PUM2, H4C11, TRIM44, VWC2L, PIK3R3, TRIM67, TMEM181, HDAC4, ZCCHC7, IKZF3,
AATF, PMVK, ANKRD36, ATP5F1E, PTDSS1, MTERF3, HBQ1, ANKRD36C, PGBD5, EVI5, BCL7C, NDUFAF5, ESF1, NOC3L, BRMS1L, TMEM106B, NT5DC2, PET117, KAT14, ITPRID2, POLE4, STX16, STK25, SLC25A10, CERS6,
SCAMP5, RMND5A, SNRPB2, NBPF1, XKR4, PDE1C, GJA10, SAYSD1, CNPY3, CPQ, SLBP, SEH1L, MFF, SULT6B1, RBM18, MRRF, CEBPZOS, NET1, CHGA, GTF3C3, TIGD1, EIF4E2, ACTL6B, SNX5, RRP1B,
MGME1, HSF2BP, CEP295, XKR9, LACTB2, RBM28, MIPOL1, LRRC59, SCG3, GDAP1, OPRM1, CENPA, WDR35, PHF3, EIF4A3, DHDDS, SEZ6L2, PGRMC2, ASPHD1, CKLF-CMTM1, CKLF, SAR1B, TM9SF1, ABCA3, UBE2Q1,
DNAJC11, RUNDC3A, H1-2, DHRS4L2, PDE4C, FAM227B, DTWD1, RBM12, H4C15, H4C14, CPNE1, NOL7, WDSUB1, CDCA7, TSEN54, NRSN1, CASKIN2, ACSL3, NCOA5, SRSF6, NEURL2, LTV1, CTSA, BICDL1, ARFGAP3,
RSPH3, COPS7A, GPR158, NANP, RPL37A, ATIC, SCFD1, RPS15A, DNER, NOB1, GRIA2, CCDC88A, TUBGCP3, THUMPD2, FERMT1, SYP, FANCL, C14orf119, ACIN1, SLC25A21, NUBP1, G2E3, PYURF, PIGY, MED31,
HERC3, C17orf100, RNASEH1, PLEKHM3, WDR36, EIF3B, XRN2, BCL7B, POLR2J3, AIP, ZNF783, TMEM186, PMM2, UBE2V2, HDDC2, GINS1, MRPL39, KANSL3, C10orf88, EBAG9, USP40, MANBAL, TINF2, TCAIM, ANKAR,
SPTSSA, LMCD1, TOB1, MRPL3, LRP2BP, ARL6IP1, ANKRD37, ANAPC11, ALYREF, VPS16, SLC35A3, RPL31, PCED1A, SUN2, HEATR5A, PCK2, NRL, EFCAB13, DPY19L4, SLC25A13, WTAP, SOD2, H1-4, EAPP, DDX1,
ACBD6, THOC3, NSFL1C, MARCHF7, COPS8, CDK5RAP3, ACYP2, TUBB2A, MTHFS, GEMIN7, FUS, MRPL44, KIAA1958, HES6, HSDL2-AS1, SYN1, PCNX4, NPRL2, CYB561D2, PSMD3, MTF2, MAP1LC3B, FBXO31, TRDMT1, ATG10,
GOPC, PHF20, FAAP20, CFL2, MMP15, LRRC37A3, GDI2, AGPS, SNF8, REX1BD, RBL1, OSTM1, MAT2A, RMDN2, RAD50, NHLRC1, MRPL53, FOXRED2, FMNL3, SNRPB, DUS1L, TRMT61B, PDHB, LUC7L, NAA20,
MOB4, METTL9, XTBD1, ZNF23, USPL1, HMGB1, CLK1, STXBP6, LOC112694756, LACC1, CCDC122, PSMF1, PSMD7, CDC27, PGCKA1, PLEKHG4, H3-3B, CDC16, UTP11, CWC25, TPH2, FBXO48, CPNE9, APLF, ZNF337,
OLA1, VDAC3, PIGF, HSPE1-MOB4, HSPE1, HSPD1, ENO1, CRIPT, ATRN, TBC1D13, RNF227, FGFBP3, DRAM1, AMZ2, SRP19, PCIF1, COMMD1, VPS36, PRKDC, MCM4, GPR78, GMNN, DIABLO, NSUN5, DUSP28,
ANKMY1, AARS2, UCKL1, DYNLT2, SYNDIG1L, NFAT5, KCNH4, ERMARD, DDX19B, CC2D1A, BRME1, NHEJ1, SRSF2, MFSD11, CACYBP, SLC3A2, AKAP10, ZNF341, GPR6, CRH, CCNL1, TMEM179, RHOB, RDH14, CLSTN1,
THNSL1, MRPL21, IGHMBP2, CNTRL, C5, ZC3H6, RANBP2, EEA1, RWDD1, PLAG1, PKIG, CHCHD7, XPO5, TMX3, POLH, SACK1D, DCAF11, CCDC102B, C6orf136, ZNF473, VRK3, TASOR, PRMT5, DHRS4L1, ACTR5,
ZYX, ZNF219, RAB4A, FAM131B, ZNFX1, SDHAF4, PREPL, PLD6, ELOVL1, CNPPD1, CAMKMT, HLCS, ASAH1, PMS1, ORMDL1, HM13, WRNIP1, TMX4, TMEM18, DCP1A, COCH, LCLAT1, GEMIN2, TOMM34, PSME4,
SDC4, CCDC88C, EDC4, DNAJC25-GNG10, DNAJC25, MMAA, H4C2, DHX40, DENND6A, UBE2D3, PSMD12, PCYOX1, MSH5, GLS2, CISD2, CD320, RIOK1, GGA2, CAGE1, PLLP, LDHA, DCLRE1C, MLH3, MCUR1, LRP6,
IPO4, FITM2, WASHC2C, VPS29, STX18, RAD9B, PTGES3, MRPL58, BPHL, MRTFB, HAUS4, GCA, ZGPAT, TMEM169, SERP1, PECR, NUP62, MIA2, ISM1, IL4I1, EIF2A, ATF5, ARFRP1, RYBP, INPP1,
GMCL1, EXOSC6, CCNC, ZCCHC9, TTC21B, TARS3, SPAG4, SOD1, SLC30A6, MRPL19, MNAT1, CFDP1, TXLNA, RNF187, CDYL, ZSWIM7, WDFY1, UTS2R, TTC19, MPHOSPH10, MCEE, WDR74, WASHC4, RPTOR, L3HYPDH,
JKAMP, FOCAD, CDK5RAP1, ZNF644, TMEM242, PGBD2, NME1-NME2, NME1, HNRNPF, CYP27A1, CSTF1, AURKA, AK2, HINT3, H3C3, DNAH14, HAPSTR1, SF3B5, RAP2B, PITHD1, NSG2, MARCHF11, ZNF292, RPL10A, TBC1D19,
PDXDC1, KIF2A, DHRS4, NGDN, MRPL40, MBIP, HIRA, EIF2S2, CYP20A1, ITFG2, G6PC3, MTRFR, USP4, MOGAT1, DARS1, APOB, ALKBH2, TTPAL, THUMPD1, MSH6, ASNSD1, ASDURF, APPBP2, UBOX5, SEC14L1,
ROMO1, NFS1, NAGK, GPCPD1, FASTKD5, FAN1, URGCP, UBE2D4, RTEL1, PFN2, PARN, OSBPL8, KCNB1, H4C3, C1QBP, WFDC3, TAF1B, SNRPD1, PODXL2, LSM2, LAMP1, GRM2, DNTTIP1, CCDC43, ARL4D,
MRPS35, CEP68, ANKRD36B, RALY, PNN, NID1, MRPS26, GBE1, RABL2B, PDP2, TSPAN10, PPP1CB, NPLOC4, DUS2, DDX28, CPPED1, ACAD9, TMEM230, ANO10, ABHD5, VTA1, RPS7, PSMG4, NMBR, DDX5,
SMARCD2, PPP1R3C, POLD3, PAQR4, CUL4A, COPS6, XYLB, ADI1, TOB2, GADD45A, ATP7B, ALG11, TMEM14A, TEFM, FOXJ3, ZNF770, ZNF391, STAU1, CCNJ, UGDH, SLC36A4, RGPD8, RGPD6, RGPD5, MYLIP,
LATS1, CCT4, ZNF425, ZNF398, ZNF343, TTLL4, STK4, PGLS, NFKBIA, MRPL17, GORASP2, TPRKB, MESP2, MARS2, GGACT, TOMM5, SEC23A, FANCA, ERLIN1, DCP1B, BAG2, ASF1B, ABCB4, SFT2D3, KIAA1586,
FRA10AC1, ARHGDIA, PIGU, ITSN2, GID8, DIDO1, CCDC34, CBFA2T2, AHCTF1, SIK2, MAVS, FNIP1, ALDH7A1, SRSF7, KCNH6, HNF4G, DHCR24, CALM1, ASCC3, ZDHHC21, TOP1, RRN3, PTCD3, POLR1A, KNOP1,
HS3ST2, AARS1, SNRPG, ITGAV, IDH3B, EXOC2, STAT1, SNRNP48, RIOK2, ERN1, COA7, TTC7A, P4HA1, MRS2, MICU2, MCFD2, ADGRG6, ZFAND5, UTP4, TMEM121B, TMEM101, SPECC1L, SMARCAL1, QKI, PEBP1,
DERPC, CHTF8, CDC5L, TMA16, TAF5, SNX17, SMAD5, POLR3E, POLR2C, NCKIPSD, KPNA2, EIF2B4, WASHC1, NUP54, MTMR2, EIF3C, AP5S1, UBXN4, SARAF, PGD, PCMTD2, PARK7, KAT5, DNAJC10, RTRAF,
RPL5, RAMAC, PEDS1-UBE2V1, PEDS1, NCKAP1, MRM3, MAP2K2, LIMS1, GLOD4, FAM163B, ZNF326, USP42, SNX14, SLC35B3, RALGAPA1, NFKBIZ, NUCLEOLIN, EIF1, COG7, C16orf46, ZKSCAN8, SURF6, SRPK1, SRP54, SECISBP2,
PHF1, NT5C, GOSR1, CARMIL3, RAD54L2, FBXO4, ZBED11, FAM177A1, CRLS1, ATP6V1B2, ALG1, THUMPD3, MFSD1, GTF3C4, DDX31, ACTR2, ZNF84, ZFR, STT3B, SRSF3, RBL2, HNRNPC, FIGNL1, EDEM2, SUPT3H,
RRBP1, PRKRA, PJVK, PERP, OTOA, MTUS1, ZNF248, TXNDC15, SF3A2, RUSF1, PLEKHJ1, MTCH1, EIF2D, CEP192, CDKN2C, STARD4, IST1, DCPS, YTHDF1, SMIM26, PYGB, POLG2, PBK, KIF16B, IARS1,
DPH6, DNAJA2, CLVS1, CIMIP6, ABCB6, ZKSCAN2, TCFL5, SPATS2, POMZP3, LENG8, GFOD2, DDX56, CD302, ZNF624, SPG7, SMPDL3A, NR1D1, JMJD1C, GINS3, EPHX2, COX18, CCN2, SLC25A36, RPP40, ECHDC1,
C17orf75, QTGAL, ZNRF2, UQCC1, TEX10, RNF14, GFPT1, C6orf89, UFL1, PNPT1, CDC73, ATXN1L, AP3S2, YTHDC1, TTC9C, HNRNPUL2, HAAO, H4C4, EPB41L4B, ATP5MC3, ARL2BP, ZSCAN26, ZFP1, TRMT11, TP53RK,
SNX6, SMG1, SLC35F5, RUVBL1, PRKAR1A, PEX3, NADK2, MC1R, EEFSEC, DTNBP1, C15orf61, BTG3, ADAT2, ZNF451, USP31, THAP5, TBC1D15, OSER1, NDUFAB1, NDUFA10, ESCO1, DNAJB9, BIRC6, ATR, AQP11,
FAABTP, TAF7, RILPL1, MCU, KPNB1, GTF2H2C_2, TSLIG3B, CALM2, C9orf85, ADISSP, ATP5MC2, ARFGEF2, ALDH3A2, ABHD17B, TXNRD3, SERPINB1, RSRP1, RPSA, PNP, NCOA7, MAPKAPK3, IL1RAP, FN1, CISH, CASC3,
USP37, TSGA10, RNF6, POLR2D, NFATC3, KDSR, DIS3L2, CNOT9, CLCN7, C2orf15, TBC1D5, SCOC, NDUFS7, MRNIP, IGFBP1, HRH3, CLN5, CCDC66, BPTF, TMX1, TAMM41, SESN1, RNF146, LARP1B, H1-0,
ELAC1, EEF1AKMT4-ECE2, EEF1AKMT4, ALG3, TRPM7, TJAP1, SUGP2, RAE1, PDS5A, NOP14, QTMAN, GRK4, GRIN1, DTD1, CLN3, CCT2, ARMC6, ZBTB35, WDR43, TRIM25, SCAND1, PHOSPHO2, NCK1, GTF2H2, FAM120B,
CHEK1, CFAP210, VSNL1, TMED4, TCP1, SLC22A5, NPDC1, MRPL18, MLLT10, EEF2K, IFT70A, SDR39U1, PPA2, MTR, MOGS, MAPK8, ENTPD6, EFHD1, DCAF10, CUL5, ZBTB45, UNC50, SLC40A1, RBBP9, PPP4R3A
